Organism: Homo sapiens
Source: CellMarker 2.0
Tissue: Liver
Condition: Hepatocellular Carcinoma

Marker genes (2):
- CCL5 (C-C motif chemokine ligand 5): review (PMID 35304295)
- GZMA (granzyme A): review (PMID 35304295)

Cell type: T helper(Th) cell, Liver, Hepatocellular Carcinoma
Papers: Understanding initiation and progression of hepatocellular carcinoma through single cell sequencing. Biochimica et biophysica acta. Reviews on cancer 2022 (PMID 35304295)
